Organism: Homo sapiens
Source: Harmonizome dataset DisGeNET Gene-Disease Associations
Set type: disease
Association: gene-disease associations curated from genetic association studies
Measurement: genetic association by data aggregation from genome-wide association and other genetic association studies

Genes (25):
- PNPLA6 (patatin like domain 6, lysophospholipase)
- TSC2 (TSC complex subunit 2)
- NF1 (neurofibromin 1)
- PIK3CB (phosphatidylinositol-4,5-bisphosphate 3-kinase catalytic subunit beta)
- KDR (kinase insert domain receptor)
- TSC1 (TSC complex subunit 1)
- PIK3CG (phosphatidylinositol-4,5-bisphosphate 3-kinase catalytic subunit gamma)
- PIK3CA (phosphatidylinositol-4,5-bisphosphate 3-kinase catalytic subunit alpha)
- EDN1 (endothelin 1)
- PIK3CD (phosphatidylinositol-4,5-bisphosphate 3-kinase catalytic subunit delta)
- CYP2B6 (cytochrome P450 family 2 subfamily B member 6)
- SNAP29 (synaptosome associated protein 29)
- ALDH18A1 (aldehyde dehydrogenase 18 family member A1)
- LIFR (LIF receptor subunit alpha)
- POSTN (periostin)
- TEK (TEK receptor tyrosine kinase)
- FN1 (fibronectin 1)
- ACHE (acetylcholinesterase (Yt blood group))
- GNAQ (G protein subunit alpha q)
- HIF1A (hypoxia inducible factor 1 subunit alpha)
- MEF2C (myocyte enhancer factor 2C)
- VEGFA (vascular endothelial growth factor A)
- RASA1 (RAS p21 protein activator 1)
- PTPRC (protein tyrosine phosphatase receptor type C)
- CYP1B1 (cytochrome P450 family 1 subfamily B member 1)

Set: Sturge-Weber Syndrome
Sturge-Weber syndrome (SWS) is a rare congenital neurocutaneous disorder characterized by facial capillary malformations and/or cerebral and ocular ipsilateral vascular malformations that result in variable degrees of ocular and neurological anomalies. (Orphanet Rare Disease Ontology, Orphanet_3205)
Link: https://www.disgenet.org/browser/0/1/0/C0038505
